Organism: Gallus gallus
Source: Gene Ontology annotations
Aspect: biological process
Further genes annotated only to more specific terms: 1004
Evidence codes: IEA electronic annotation

Genes annotated directly: involved in, IEA (13):
ATVR1, CCN3, CER1, FGF3, FRK, HIF1AN, LMO4, LRRK2, NF1, NOTCH1, NOTCH2, SIRT1, VPS35

GO term: regulation of developmental process
Any process that modulates the frequency, rate or extent of development, the biological process whose specific outcome is the progression of a multicellular organism over time from an initial condition (e.g. a zygote, or a young adult) to a later condition (e.g. a multicellular animal or an aged adult).
Identifier: GO:0050793
Parent terms: is a regulation of biological process
Regulates: regulates developmental process
Child terms with annotated genes: regulation of cell fate commitment (9); regulation of anatomical structure morphogenesis (346); regulation of development, heterochronic (1); regulation of cell differentiation (622); regulation of epidermis development (25); regulation of retinal cell programmed cell death (1); regulation of muscle organ development (18); regulation of developmental growth (93); regulation of hair follicle maturation (1); regulation of dendrite development (37); negative regulation of developmental process (341); positive regulation of developmental process (527); regulation of dendritic spine development (19); regulation of neural retina development (4); regulation of dermatome development (2); regulation of sclerotome development (1); regulation of neuron projection regeneration (8); regulation of synapse maturation (17); regulation of kidney development (16); regulation of bone trabecula formation (1); regulation of cardiac chamber formation (1); regulation of muscle tissue development (18); regulation of embryonic skeletal joint development (1); regulation of embryonic camera-type eye development (1); regulation of retina development in camera-type eye (2); regulation of adipose tissue development (7); regulation of cardiac ventricle development (1); regulation of apoptotic process involved in development (2); regulation of gonad development (8); regulation of multicellular organismal development (564); regulation of stem cell population maintenance (13); regulation of myotome development (2); regulation of blood microparticle formation (1); regulation of ovarian follicle development (2); regulation of mesoderm development (2); regulation of anterior head development (1)
